GO Biological Process 2018
Organism: Drosophila melanogaster
Source: FlyEnrichr
Each entry lists genes annotated to a Gene Ontology biological process.

hep, Mekk1, bsk, p38a, rl, p38b (cellular response to metal ion (GO:0071248))
wts, hpo, kibra, slmb, Mer, ago (negative regulation of gliogenesis (GO:0014014))
Sap30, PEK, Mfap1, p115, Cdk2, puc, Prp38 (regulation of cell cycle G2/M phase transition (GO:1902749))
oc, vvl, ems, lab, Mgat1 (central nervous system segmentation (GO:0035283))
Nmdar1, boss, Nmdar2, inaE, CG32447, mtt, mGluR, homer (glutamate receptor signaling pathway (GO:0007215))
Mthfs, l(3)72Dr, l(3)72Dp, Nmdmc, CG5412, Shmt, CG13551, Dhfr (folic acid-containing compound metabolic process (GO:0006760))
arr, Notum, esg, dsh, wg (regulation of eye pigmentation (GO:0048073))
CG6567, Notum, Apt1, Ppt1, Sirt2, Sirt1 (protein deacylation (GO:0035601))
Nrx-IV, Gli, Nlg1, CG10339, Nrx-1, Nlg3, Nlg2, Nlg4 (membrane assembly (GO:0071709))
Ran-like, Ns3, eIF6, Ran, pix (ribosome localization (GO:0033750))
Ran-like, Ns3, eIF6, sta, Ran, pix (rRNA-containing ribonucleoprotein complex export from nucleus (GO:0071428))
Nsf2, eRF3, eRF1, alphaSnap, comt, mRF1, pix (cellular protein complex disassembly (GO:0043624))
Nup358, sbr, Nup214, U2af50, swm (positive regulation of nucleobase-containing compound transport (GO:0032241))
CG9915, Nup358, sbr, Nup214, U2af50, ZC3H3, swm (regulation of RNA export from nucleus (GO:0046831))
wts, rdx, Nup214, mbo, Sik3, S6kII (negative regulation of nucleocytoplasmic transport (GO:0046823))
wts, rdx, Nup214, mbo, Sik3, S6kII (negative regulation of intracellular protein transport (GO:0090317))
Tbp, Taf1, Nup98-96, Sec13, Ssb-c31a, Taf2 (positive regulation of DNA-templated transcription, initiation (GO:2000144))
flw, Pkn, sti, Ocrl, Rok (regulation of cytokinetic process (GO:0032954))
beta4GalNAcTB, botv, beta4GalNAcTA, ttv, Mgat3, CG9550, Oscillin (glucosamine-containing compound metabolic process (GO:1901071))
ovo, Sxl, fl(2)d, snf, Phf7, otu (primary sex determination, germ-line (GO:0007542))
pug, CG2246, Prat, ras, Prps (purine-containing compound biosynthetic process (GO:0072522))
elav, Psi, Sxl, snRNP-U1-70K, Rsf1 (negative regulation of mRNA processing (GO:0050686))
l(2)gl, par-6, PRAS40, Pten, CG8441 (negative regulation of kinase activity (GO:0033673))
pr, CG12116, Pu, Dhpr, Sptr (tetrahydrobiopterin metabolic process (GO:0046146))
gcm, yki, RIOK1, pyr, RIOK2 (positive regulation of gliogenesis (GO:0014015))
upd1, Stat92E, RanBPM, hop, dome, upd2, upd3 (STAT cascade (GO:0097696))
sav, scrib, hth, baz, Ras85D (renal tubule development (GO:0061326))
trp, Sh, inaD, inaC, ninaE, Rh4, Rh3 (detection of light stimulus (GO:0009583))
pnr, wupA, RyR, Scgdelta, SERCA (blood circulation (GO:0008015))
ScpX, CG6565, Orp8, rdgB, prel, Tpc2, Tpc1, slmo (organophosphate ester transport (GO:0015748))
CG11899, aay, CG10184, Shmt, Sps2, Sps1 (serine family amino acid biosynthetic process (GO:0009070))
CG15283, Sdhaf3, CG14757, Sirup, CG12895 (respiratory chain complex II assembly (GO:0034552))
CG15283, Sdhaf3, CG14757, Sirup, CG12895 (mitochondrial respiratory chain complex II biogenesis (GO:0097032))
shtd, cv-c, Slik, tws, cana, sub (metaphase/anaphase transition of cell cycle (GO:0044784))
Su(var)2-10, Socs36E, scrib, hop, Stam, dlg1 (regulation of STAT cascade (GO:1904892))
Socs36E, aos, cdi, chm, ush, bun, eya, wg (negative regulation of cell fate commitment (GO:0010454))
Ccs, Sodq, Sod3, Sod2, Sod1 (cellular response to superoxide (GO:0071451))
CG6428, CG8526, Ssadh, Agxt, Gabat, Lpin (monocarboxylic acid catabolic process (GO:0072329))
Ssl1, Tfb5, Tfb4, Tfb1, TfIIEalpha, mrn, Xpd, hay (DNA-templated transcriptional open complex formation (GO:0001112))
cpa, tsr, twf, cpb, ssh, ena, Tm1 (regulation of lamellipodium organization (GO:1902743))
